Organism: Homo sapiens
Source: Enrichr library Enrichr Users Contributed Lists 2020
Set type: gene lists contributed by users
Resource: https://maayanlab.cloud/Enrichr

Genes (40):
A2M, ALDOC, ANGPT2, ANGPTL4, ANKRD1, B3GALT2, BNIP3, CCL20, CHRDL1, COL12A1, COLEC12, CSTA, DDX3Y, DPP4, ENPP2, EPGN, EREG, KRT33A, LXN, MMP3, OLAH, PAMR1, PDE7B, PEG10, PSAT1,
PTGS1, ROBO1, RPS4X, SCN9A, SEMA7A, SLC2A1, SLFN11, SLFN13, STC1, STEAP4, STMN2, TIMP3, TNFAIP6, TNFSF18, XIST

Set: AIS analysis
